microRNA set: neuropilin binding
Species: Homo sapiens
Database: miEAA, miRPathDB GO Molecular function mature

microRNAs (1):
- hsa-miR-3621
